Organism: Homo sapiens
Source: Human Phenotype Ontology gene annotations

Genes with this phenotype in their diseases (1):
- MAFB (MAF bZIP transcription factor B): multicentric carpo-tarsal osteolysis with or without nephropathy (OMIM:166300, 1/1)

Phenotype: Bilateral renal atrophy
A two-sided form of atrophy of the kidney.
Identifier: HP:0012586
Synonyms: Bilateral kidney degeneration
Parent terms: is a Renal atrophy
